Organism: Drosophila melanogaster
Source: Alliance of Genome Resources curated wild-type expression

Genes expressed here (3):
- ple (pale): (adult stage, in situ reporter) PMID:27936023
- Trhn (Tryptophan hydroxylase neuronal): (adult stage, in situ reporter) PMID:27936023; (adult stage, immunohistochemistry) PMID:20177707
- SerT (Serotonin transporter): (adult stage, RNA in situ) PMID:21314480

Structure: adult serotonergic PMPM neuron
Adult serotonergic neuron whose cell body is located in the posterior medial protocerebrum, ventral to the cluster of PMPD neurons (Valles and White, 1988; Pooryasin and Fiala, 2015). There are approximately five of these neurons per hemisphere (Giang et al., 2011).
Identifier: FBbt:00110957
Synonyms: adult serotonergic posterior medial posterior medial neuron; adult serotonergic posterior medial protocerebrum, medial neuron; adult serotonergic SP2 neuron; adult serotonergic superior protocerebrum 2 neuron
Parent terms: is a serotonergic SP2 neuron; is a adult serotonergic PMP neuron; part of adult brain
